geranylgeranyldiphosphate biosynthesis
Saccharomyces cerevisiae, YeastCyc, ConsensusPathDB

Genes (1):
- BTS1 (farnesyltranstransferase)
